Nectin adhesion pathway
Mus musculus, NCI-Nature Pathway Interaction Database, Enrichment Map gene sets

Note: members projected from human orthologs

Genes (27):
Pip5k1c, Pik3r1, Ptprm, Farp2, Itgb3, Vav2, Ctnnb1, Src, Rap1b, Nectin2, Rapgef1, Tln1, F11r, Pdgfb, Pik3ca, Rac1, Ptk2, Cldn1, Cdh1, Rap1a, Crk, Iqgap1, Pdgfrb, Itgav, Nectin3,
Afdn, Ctnna1
